Organism: Caenorhabditis elegans
Source: Alliance of Genome Resources disease annotations
Evidence codes: IEA electronic annotation

Associated genes (2):
- idhg-2 (Isocitrate dehydrogenase): implicated via orthology, IEA based on IDH3G (Hsa)
- idhg-1 (Isocitrate dehydrogenase): implicated via orthology, IEA based on IDH3G (Hsa)

Disease: retinitis pigmentosa 99
A retinitis pigmentosa that has material basis in mutation in the RLBP1 gene on chromosome 15q26.1.
Identifier: DOID:0061127
Synonyms: RP99
Parent terms: is a retinitis pigmentosa
